GO term: positive regulation of vascular associated smooth muscle cell differentiation
Species: Homo sapiens
Database: Gene Ontology annotations
Description: Any process that activates or increases the frequency, rate or extent of vascular smooth muscle cell differentiation.
Identifier: GO:1905065
Synonyms: positive regulation of vascular smooth muscle cell differentiation; positive regulation of VSMC differentiation; up regulation of vascular associated smooth muscle cell differentiation; up regulation of vascular smooth muscle cell differentiation; up regulation of VSMC differentiation; up-regulation of vascular associated smooth muscle cell differentiation
Parent terms: is a positive regulation of smooth muscle cell differentiation; is a regulation of vascular associated smooth muscle cell differentiation
Regulates: positively regulates vascular associated smooth muscle cell differentiation
Child terms with annotated genes: positive regulation of aortic smooth muscle cell differentiation (3); positive regulation of cardiac vascular smooth muscle cell differentiation (3)
Aspect: biological process
Evidence codes: IDA direct assay; IEA electronic annotation; IMP mutant phenotype; ISS sequence or structural similarity

Genes annotated directly (7):
- ENG (endoglin): involved in, ISS; IEA
- MIR18A (microRNA 18a): involved in, ISS (occurs in vascular associated smooth muscle cell)
- KIT (KIT proto-oncogene, receptor tyrosine kinase): involved in, IDA (results in development of smooth muscle cell of the pulmonary artery) PMID:19088079
- SOD2 (superoxide dismutase 2): involved in, IDA (occurs in smooth muscle cell of the pulmonary artery; part of positive regulation of phenotypic switching) PMID:27021683
- MIR140 (microRNA 140): involved in, IDA (part of cellular response to hypoxia; occurs in smooth muscle cell of the pulmonary artery) PMID:27021683
- MIR125B1 (microRNA 125b-1): involved in, IMP (occurs in pulmonary artery) PMID:18548003
- MIR21 (microRNA 21): involved in, IMP (occurs in pulmonary artery) PMID:18548003

Complexes and other annotated entities (1):
- hsa-miR-124-3p: involved in, IDA (results in development of smooth muscle cell of the pulmonary artery) PMID:23853098

Further genes annotated to more specific terms (6):
- CTH (cystathionine gamma-lyase)
- EFEMP2 (EGF-like fibulin extracellular matrix protein 2)
- GPER1 (G protein-coupled estrogen receptor 1)
- MIR1-1 (microRNA 1-1)
- MIR145 (microRNA 145)
- MIR424 (microRNA 424)
